Organism: Mus musculus
Source: MSigDB 2026.2.Mm, GO biological process

Members (12):
Akr1a1, Gsto1, Gulo, Pdxk, Pnpo, Rfk, Rgn, Slc19a2, Slc19a3, Slc25a19, Thtpa, Tpk1

Set: GOBP_WATER_SOLUBLE_VITAMIN_BIOSYNTHETIC_PROCESS
water-soluble vitamin biosynthetic process
Exact source: GO:0042364
